# Laurin-Sandrow syndrome

Organism: Rattus norvegicus
Source: Rat Genome Database disease ontology annotations
Evidence codes: ISO sequence orthology

A dysostosis characterized by polysyndactyly of hands and/or feet, mirror image duplication of the feet, nasal defects, and loss of identity between fibula and tibia that has material basis in heterozygous inheritance of small (less than 80kb) duplications in a SHH regulatory element located in intron 5 of the LMBR1 gene on chromosome 7q36.3.

Genes annotated directly (1):
- Lmbr1 (limb development membrane protein 1): ISO from CTD; ISO from OMIM; ISO from ClinVar PMID:25741868

Identifier: DOID:0111350
Synonyms: duplication of fibula and ulna with absence of tibia and radius; fibula ulna duplication, tibia radius absence; Laurin-Sandrow syndrome, segmental; LSS; miccor hands and feet with nasal defects; MIP
Parent terms: is a autosomal dominant disease; is a dysostosis; is a syndrome; is a Congenital Foot Deformities; is a Ectromelia; is a Congenital Hand Deformities; is a Multiple Abnormalities
